Structure: whole organism (part 24 of 26)
Species: Danio rerio
Database: Alliance of Genome Resources curated wild-type expression
Description: Anatomical structure that is an individual member of Danio rerio.
Identifier: ZFA:0001094
Synonyms: multi-cellular organism
Parent terms: is a anatomical structure
Child terms with annotated genes: male organism (1486); female organism (1711); compound organ (8916); embryonic structure (3546); organism subdivision (6641); anatomical system (9646); portion of organism substance (351); cell (3033)
Aspect: zebrafish anatomy
Further genes annotated only to more specific terms: 4514

Genes expressed here, continued:
- adgrg7.2: (Cleavage:4-cell, RT-PCR) PMID:25715737; (Segmentation:20-25 somites, RT-PCR) PMID:25715737; 37 more
- dpy30: (Segmentation:26+ somites, RNA in situ); (Blastula:Sphere, RNA in situ); 32 more
- sinup: (Cleavage:16-cell, RT-PCR) PMID:23368736; (Cleavage:16-cell, RT-PCR) PMID:15922293; 50 more
- kcnc3b: (Hatching:Pec-fin, RT-PCR) PMID:20712895; (Hatching:Long-pec, RT-PCR) PMID:20712895; 1 more
- cacna2d4b: (Larval:Protruding-mouth, RT-PCR) PMID:40429749; (Larval:Protruding-mouth, RT-PCR) PMID:29344929
- cd22: (Blastula:128-cell, RNA in situ); (Blastula:512-cell, RNA in situ); 32 more
- dmrt1: (Pharyngula:Prim-25, RT-PCR) PMID:15981199; (Gastrula:50%-epiboly, RT-PCR) PMID:15981199; 26 more
- igfbp5a: (Pharyngula:Prim-5, RT-PCR) PMID:20081093; (Larval:Protruding-mouth, RT-PCR) PMID:20081093; 8 more
- unc119a2 (unc-119 lipid binding chaperone a2): (Larval:Day 4, RT-PCR) PMID:31055152; (Gastrula:Bud, RT-PCR) PMID:31055152; 9 more
- rpl35: (Blastula:256-cell, RT-PCR) PMID:16759393; (Pharyngula:Prim-15, RNA in situ); 60 more
- wu:fb94b09: (Blastula:High, RT-PCR) PMID:18535746; (Cleavage:64-cell, RT-PCR) PMID:18535746; 6 more
- tomm40l: (Segmentation:10-13 somites, RNA in situ); (Segmentation:5-9 somites, RNA in situ); 1 more
- phf6: (Adult, RT-PCR) PMID:33251223
- aagab: (Pharyngula:High-pec, RNA in situ); (Hatching:Long-pec, RNA in situ); 32 more
- rnps1: (Pharyngula:High-pec, RNA in situ); (Blastula:Oblong, RNA in situ); 32 more
- s100t: (Larval:Protruding-mouth, RT-PCR) PMID:31546038; (Hatching:Long-pec, RT-PCR) PMID:31546038; 1 more
- dachc: (Pharyngula:Prim-15, RT-PCR) PMID:33449448
- ugt2a4: (Adult, RT-PCR) PMID:24728488
- vps8: (Blastula:512-cell, RNA in situ); (Blastula:256-cell, RNA in situ); 32 more
- wdr18: (Blastula:High, RNA in situ); (Blastula:128-cell, RNA in situ); 34 more
- hdac3: (Pharyngula:High-pec, RNA in situ); (Segmentation:26+ somites, RNA in situ); 28 more
- fam199x: (Gastrula:Bud, RNA in situ); (Blastula:30%-epiboly, RNA in situ); 32 more
- sb:eu540: (Blastula:Dome, RNA in situ); (Pharyngula:Prim-15, RNA in situ); 32 more
- cspp1a: (Pharyngula:Prim-5, RNA in situ) PMID:24360808
- ubb: (Larval:Day 4, mass spec) PMID:18212345; (Larval:Protruding-mouth, mass spec) PMID:18212345
- tbx16: (Gastrula:50%-epiboly, RT-PCR) PMID:19035365; (Gastrula:50%-epiboly, RT-PCR) PMID:18816837; 30 more
- golt1bb: (Cleavage:64-cell, RNA in situ); (Blastula:Oblong, RNA in situ); 32 more
- akr1b1.1: (Cleavage:8-cell, RNA in situ); (Gastrula:Germ-ring, RNA in situ); 32 more
- spry4: (Larval:Protruding-mouth, RT-PCR) PMID:23300608; (Blastula:Sphere, RNA in situ) PMID:23922899; 1 more
- cryba1l1: (Larval:Protruding-mouth, mass spec) PMID:18212345; (Larval:Day 4, mass spec) PMID:18212345
- kcnk2b: (Adult, RT-PCR) PMID:29074372; (Juvenile:Days 45-89, RT-PCR) PMID:29074372; 1 more
- foxc1b: (Hatching:Long-pec, RT-PCR) PMID:28681995; (Pharyngula:Prim-5, RT-PCR) PMID:16999953
- slc38a6: (Gastrula:Bud, RNA in situ); (Zygote:1-cell, RNA in situ); 32 more
- cdh6 (cadherin 6): (Hatching:Long-pec, western) PMID:18506771
- gb:ai397362: (Adult, RT-PCR) PMID:21575170
- dnajb9b (DnaJ heat shock protein family (Hsp40) member B9b): (Hatching:Long-pec, RT-PCR) PMID:27716579; (Larval:Day 6, RT-PCR) PMID:27716579; 1 more
- rlig1: (Cleavage:16-cell, RNA in situ); (Hatching:Pec-fin, RNA in situ); 32 more
- dync1h1: (Larval:Protruding-mouth, western) PMID:20412557; (Larval:Day 4, western) PMID:20412557; 2 more
- hey2 (hes related family bHLH transcription factor with YRPW motif 2): (Pharyngula:Prim-25, RT-PCR) PMID:23441045; (Pharyngula:High-pec, RT-PCR) PMID:32220330; 9 more
- dbnlb: (Blastula:128-cell, RNA in situ); (Blastula:Sphere, RNA in situ); 32 more
- atg4a: (Gastrula:Shield, RNA in situ); (Hatching:Pec-fin, RNA in situ); 32 more
- fabp7b: (Larval:Day 5, RT-PCR) PMID:42155613
- aldh9a1a.1: (Gastrula:75%-epiboly, mass spec) PMID:16412219; (Larval:Protruding-mouth, RT-PCR) PMID:31217350
- si:dkey-42i9.4 (si:dkey-42i9.4): (Gastrula:Bud, RNA in situ); (Segmentation:10-13 somites, RNA in situ); 8 more
- tox: (Cleavage:16-cell, RNA in situ); (Blastula:Sphere, RNA in situ); 32 more
- naxd: (Pharyngula:Prim-5, RT-PCR) PMID:41621837; (Larval:Days 7-13, RT-PCR) PMID:41621837; 5 more
- ambra1b: (Segmentation:20-25 somites, RT-PCR) PMID:23348054; (Cleavage:64-cell, RT-PCR) PMID:25833742; 43 more
- nfkbiaa: (Pharyngula:Prim-25, RT-PCR) PMID:32810442; (Larval:Protruding-mouth, RNA-seq) PMID:33105605; 6 more
- ptena: (Segmentation:10-13 somites, RT-PCR) PMID:16193492; (Segmentation:14-19 somites, RT-PCR) PMID:16193492; 40 more
- vps28: (Blastula:30%-epiboly, RNA in situ) PMID:35330682; (Segmentation:5-9 somites, RNA in situ) PMID:35330682
- zdhhc24: (Segmentation:14-19 somites, RT-PCR) PMID:26056731; (Gastrula:Shield, RT-PCR) PMID:27235108; 18 more
- siae: (Blastula:Sphere, RNA in situ) PMID:28922741; (Blastula:256-cell, RNA in situ) PMID:28922741; 3 more
- flna: (Larval:Protruding-mouth, RT-PCR) PMID:35981053; (Hatching:Long-pec, RT-PCR) PMID:35981053; 7 more
- tnni2a.1: (Segmentation:20-25 somites, RT-PCR) PMID:19442542
- atp6v1aa: (Larval:Day 4, RT-PCR) PMID:25872007; (Larval:Day 4, RT-PCR) PMID:18322140; 5 more
- rag2 (recombination activating gene 2): (Larval:Day 5, RNA-seq) PMID:37724048; (Larval:Day 4, RT-PCR) PMID:29353058; 2 more
- loxl5b: (Segmentation:20-25 somites, RT-PCR) PMID:17543297
- gatd3l: (Segmentation:20-25 somites, RT-PCR) PMID:19442542
- sult1st2: (Juvenile:Days 30-44, RT-PCR) PMID:16045754; (Larval:Days 14-20, RT-PCR) PMID:16045754; 4 more
- wt1a: (Segmentation:20-25 somites, RT-PCR) PMID:16292775; (Gastrula:90%-epiboly, RT-PCR) PMID:16292775; 10 more
- cd8a: (Juvenile:Days 30-44, RT-PCR) PMID:28365195; (Adult, RT-PCR) PMID:28365195; 1 more
- lemd3: (Blastula:Oblong, RNA in situ); (Cleavage:32-cell, RNA in situ); 32 more
- gk5: (Segmentation:14-19 somites, RNA in situ); (Segmentation:1-4 somites, RNA in situ); 32 more
- capn3b: (Larval:Protruding-mouth, RT-PCR) PMID:23357851
- opn1sw1: (Larval:Day 4, RT-PCR) PMID:32169084; (Larval:Day 4, RT-PCR) PMID:29449560; 23 more
- gnsb: (Pharyngula:High-pec, RNA in situ); (Pharyngula:Prim-25, RNA in situ); 2 more
- nkx3-2: (Pharyngula:Prim-5, RT-PCR) PMID:23806211; (Larval:Day 6, RT-PCR) PMID:36377467; 2 more
- arl8: (Gastrula:Bud, RNA in situ); (Hatching:Pec-fin, RNA in situ); 32 more
- gpia: (Cleavage:2-cell, northern) PMID:19166981; (Blastula:Oblong, northern) PMID:19166981; 57 more
- hcrt: (Hatching:Long-pec, RT-PCR) PMID:33579692; (Larval:Protruding-mouth, RT-PCR) PMID:22522977; 1 more
- dre-mir-96: (Larval:Protruding-mouth, RT-PCR) PMID:29214789
- zgc:64022: (Cleavage:64-cell, RT-PCR) PMID:18535746; (Blastula:1k-cell, RT-PCR) PMID:18535746; 6 more
- hdac6: (Gastrula:90%-epiboly, RNA in situ) PMID:29633426; (Hatching:Long-pec, RT-PCR) PMID:25189256; 18 more
- wnt8a: (Segmentation:5-9 somites, RT-PCR) PMID:7600994; (Blastula:Dome, RT-PCR) PMID:7600994; 52 more
- hcfc1a: (Pharyngula:Prim-5, RNA in situ); (Cleavage:8-cell, RNA in situ); 33 more
- sirt5: (Cleavage:64-cell, RNA in situ); (Adult, RT-PCR) PMID:33230181; 36 more
- ints1: (Larval:Protruding-mouth, RT-PCR) PMID:30622326
- dcaf7: (Segmentation:10-13 somites, RNA in situ) PMID:16759393; (Gastrula:90%-epiboly, RT-PCR) PMID:16759393; 30 more
- usp12a: (Gastrula:90%-epiboly, RNA in situ); (Pharyngula:Prim-5, RNA in situ); 32 more
- sharpin: (Pharyngula:Prim-5, RT-PCR) PMID:20956555
- prdm16: (Pharyngula:Prim-15, RNA in situ) PMID:23109401
- cdc42l: (Gastrula:50%-epiboly, RT-PCR) PMID:20405038; (Hatching:Long-pec, RT-PCR) PMID:20405038; 8 more
- elf3: (Segmentation:20-25 somites, RT-PCR) PMID:36383615; (Blastula:Dome, RT-PCR) PMID:36383615; 2 more
- ugt1ab: (Adult, RT-PCR) PMID:24728488
- dhrs13a.3: (Segmentation:14-19 somites, RNA in situ); (Cleavage:4-cell, RNA in situ); 32 more
- piwil1: (Cleavage:2-cell, RT-PCR) PMID:14516689; (Cleavage:8-cell, RT-PCR) PMID:16469398; 43 more
- syn3: (Pharyngula:Prim-15, RT-PCR) PMID:25239370; (Segmentation:14-19 somites, RT-PCR) PMID:25239370; 23 more
- polg2 (polymerase (DNA directed), gamma 2, accessory subunit): (Cleavage:2-cell, RNA in situ); (Pharyngula:High-pec, RNA in situ); 41 more
- snpha: (Blastula:256-cell, RT-PCR) PMID:31481398; (Cleavage:8-cell, RT-PCR) PMID:31481398; 19 more
- igbp1: (Gastrula:75%-epiboly, mass spec) PMID:16412219
- dhx34: (Blastula:Sphere, RNA in situ) PMID:21227923; (Pharyngula:Prim-5, RT-PCR) PMID:23828042; 1 more
- nt5c2a: (Cleavage:8-cell, RNA in situ); (Segmentation:5-9 somites, RNA in situ); 33 more
- tspan5b: (Hatching:Long-pec, RNA in situ); (Pharyngula:Prim-25, RNA in situ); 32 more
- rbfox1: (Hatching:Long-pec, RNA in situ) PMID:26116573; (Larval:Protruding-mouth, RT-PCR) PMID:38374212
- numbl (NUMB like endocytic adaptor protein): (Gastrula:90%-epiboly, RNA in situ) PMID:16701985; (Blastula:30%-epiboly, RNA in situ) PMID:16701985; 1 more
- fgf13b: (Segmentation:26+ somites, RNA in situ) PMID:36841347; (Pharyngula:Prim-5, RNA in situ) PMID:36841347; 2 more
- mbtps2: (Hatching:Pec-fin, RNA in situ); (Cleavage:8-cell, RNA in situ); 32 more
- si:ch73-167i17.6 (si:ch73-167i17.6): (Larval:Protruding-mouth, RT-PCR) PMID:40429749
- wu:fc17g06: (Segmentation:10-13 somites, RNA in situ) PMID:21787765
- f5: (Adult, RT-PCR) PMID:15829308; (Larval:Day 4, RT-PCR) PMID:31167819
- zgc:85932: (Pharyngula:Prim-25, RNA in situ); (Gastrula:Bud, RNA in situ); 32 more
- cops7a: (Segmentation:10-13 somites, RNA in situ); (Blastula:Oblong, RNA in situ); 32 more
- rasgrp4: (Gastrula:Bud, RT-PCR) PMID:23184941; (Larval:Day 4, RT-PCR) PMID:23184941; 10 more
- lta4h: (Pharyngula:Prim-5, RT-PCR) PMID:25738285; (Larval:Protruding-mouth, RT-PCR) PMID:27219276; 1 more
- tlr4ba: (Gastrula:50%-epiboly, RT-PCR) PMID:16552074; (Segmentation:1-4 somites, RT-PCR) PMID:16552074; 13 more
- thg1l: (Segmentation:14-19 somites, RNA in situ); (Cleavage:16-cell, RNA in situ); 32 more
- adgrl3.1: (Hatching:Pec-fin, RT-PCR) PMID:25715737; (Pharyngula:High-pec, RT-PCR) PMID:25715737; 37 more
- dynlrb1: (Juvenile:Days 30-44, RNA-seq) PMID:40649845
- s100u: (Gastrula:Bud, RT-PCR) PMID:31546038
- fbxw2: (Cleavage:2-cell, RNA in situ); (Pharyngula:High-pec, RNA in situ); 32 more
- grk1b: (Larval:Day 6, RT-PCR) PMID:38043833; (Larval:Day 4, RT-PCR) PMID:32169084; 2 more
- cahz: (Blastula:High, RT-PCR) PMID:19915126; (Segmentation:5-9 somites, RT-PCR) PMID:19915126; 35 more
- dnmt3bb.2: (Gastrula:Germ-ring, RT-PCR) PMID:16236173; (Gastrula:Germ-ring, RT-PCR) PMID:22450363; 64 more
- tlr1: (Adult, RT-PCR) PMID:21642002; (Gastrula:50%-epiboly, RT-PCR) PMID:16552074; 10 more
- polrmt: (Cleavage:64-cell, RT-PCR) PMID:22465854; (Pharyngula:Prim-5, RT-PCR) PMID:22465854; 8 more
- im:7160147: (Gastrula:75%-epiboly, RNA in situ); (Gastrula:Bud, RNA in situ); 4 more
- neflb: (Blastula:1k-cell, RNA in situ) PMID:30569449; (Hatching:Long-pec, RT-PCR) PMID:32429483; 64 more
- slc2a12: (Gastrula:Shield, RT-PCR) PMID:19458281; (Gastrula:Bud, RT-PCR) PMID:19458281; 36 more
- magoh: (Segmentation:20-25 somites, western) PMID:32502192; (Segmentation:26+ somites, immunohistochemistry) PMID:32502192; 3 more
- il1rl2: (Larval:Protruding-mouth, RT-PCR) PMID:36389773; (Larval:Protruding-mouth, RNA in situ) PMID:36389773; 4 more
- atp5f1a: (Larval:Protruding-mouth, RNA in situ) PMID:22465854; (Cleavage:4-cell, RT-PCR) PMID:31518507; 38 more
- mir16a: (Pharyngula:Prim-25, expression assay) PMID:23975936
- hat1: (Gastrula:Germ-ring, RNA in situ); (Segmentation:10-13 somites, RNA in situ); 8 more
- vegfab: (Pharyngula:Prim-5, RNA in situ) PMID:22903062; (Pharyngula:Prim-5, RNA in situ) PMID:17698971; 3 more
- htr4: (Larval:Day 5, RT-PCR) PMID:26822114; (Larval:Day 5, RT-PCR) PMID:32209227
- hmg20a: (Larval:Protruding-mouth, RT-PCR) PMID:26963759; (Larval:Day 5, RT-PCR) PMID:26963759; 1 more
- cbln15: (Pharyngula:Prim-25, RT-PCR) PMID:21683091; (Blastula:30%-epiboly, RT-PCR) PMID:21683091; 31 more
- tnni1c: (Hatching:Pec-fin, RNA in situ); (Hatching:Long-pec, RNA in situ); 32 more
- cog4: (Hatching:Long-pec, RNA in situ) PMID:30287385; (Pharyngula:Prim-5, RNA in situ) PMID:30287385
- sft2d2a: (Blastula:High, RNA in situ); (Cleavage:4-cell, RNA in situ); 32 more
- emx3 (empty spiracles homeobox 3): (Segmentation:14-19 somites, northern) PMID:8592638; (Pharyngula:Prim-25, northern) PMID:8592638; 4 more
- ky: (Larval:Protruding-mouth, RT-PCR) PMID:29914939; (Larval:Day 4, RT-PCR) PMID:29914939; 1 more
- aurka: (Gastrula:50%-epiboly, RNA in situ) PMID:23351126; (Pharyngula:Prim-5, RNA in situ) PMID:23351126; 6 more
- fgfbp3: (Segmentation:5-9 somites, RNA in situ) PMID:29551495
- ttc8: (Pharyngula:Prim-5, RNA in situ) PMID:18443298
- wdr33: (Gastrula:Bud, RNA in situ); (Cleavage:32-cell, RNA in situ); 32 more
- wnt11: (Gastrula:50%-epiboly, RNA in situ); (Zygote:1-cell, RT-PCR) PMID:21911385; 47 more
- tlr20.4: (Segmentation:14-19 somites, RNA in situ); (Gastrula:Germ-ring, RNA in situ); 32 more
- tlr4al (toll-like receptor 4a, like): (Larval:Day 5, RT-PCR) PMID:25548877
- cfl1: (Blastula:Dome, RNA in situ); (Blastula:256-cell, RNA in situ); 28 more
- phtf2 (putative homeodomain transcription factor 2): (Gastrula:90%-epiboly, RNA in situ); (Segmentation:26+ somites, RNA in situ); 32 more
- dcn: (Segmentation:1-4 somites, RT-PCR) PMID:19211552; (Blastula:1k-cell, RT-PCR) PMID:19211552; 37 more
- grk7a: (Larval:Day 5, western) PMID:16039565; (Larval:Day 4, RT-PCR) PMID:34172899; 9 more
- adgre18: (Larval:Day 4, RT-PCR) PMID:25715737; (Hatching:Long-pec, RT-PCR) PMID:25715737; 11 more
- sult1st7: (Hatching:Long-pec, RT-PCR) PMID:18632167; (Larval:Days 7-13, RT-PCR) PMID:18632167; 1 more
- polr3glb: (Gastrula:Bud, RNA in situ); (Blastula:1k-cell, RNA in situ); 32 more
- acat2: (Blastula:1k-cell, RNA in situ); (Pharyngula:Prim-5, RNA in situ); 32 more
- kcnj1a.1: (Cleavage:32-cell, RT-PCR) PMID:21262879; (Segmentation:14-19 somites, RT-PCR) PMID:21262879; 31 more
- col1a2: (Gastrula:Bud, expression assay) PMID:26256560; (Larval:Day 5, RT-PCR) PMID:36444384; 78 more
- epor: (Cleavage:64-cell, RT-PCR) PMID:17579187; (Larval:Days 7-13, RT-PCR) PMID:17579187; 38 more
- ago2: (Gastrula:50%-epiboly, RT-PCR) PMID:21556854; (Cleavage:64-cell, RT-PCR) PMID:21556854; 37 more
- chmp1a: (Hatching:Long-pec, western) PMID:23023333
- baxb: (Larval:Days 7-13, RT-PCR) PMID:30718751; (Pharyngula:Prim-5, RT-PCR) PMID:16888646; 14 more
- cbln8: (Larval:Day 5, RT-PCR) PMID:32527837
- cactin: (Cleavage:16-cell, RNA in situ) PMID:20348034; (Blastula:Oblong, RT-PCR) PMID:20348034; 47 more
- gnb2: (Segmentation:10-13 somites, RNA in situ) PMID:22096073; (Gastrula:Shield, RNA in situ) PMID:22096073
- rcor2: (Segmentation:26+ somites, RNA in situ); (Pharyngula:Prim-15, RNA in situ); 11 more
- myhc4: (Larval:Day 4, mass spec) PMID:18212345; (Larval:Protruding-mouth, mass spec) PMID:18212345; 12 more
- csrp3: (Gastrula:75%-epiboly, RT-PCR) PMID:18436206; (Pharyngula:Prim-15, RT-PCR) PMID:18436206; 42 more
- trim32: (Hatching:Long-pec, RT-PCR) PMID:24143132
- sufu: (Cleavage:4-cell, RNA in situ); (Blastula:30%-epiboly, RNA in situ); 34 more
- prdm4: (Blastula:256-cell, RNA in situ) PMID:18231586; (Cleavage:8-cell, RNA in situ) PMID:18231586; 12 more
- im:7157749: (Blastula:30%-epiboly, RNA in situ); (Gastrula:Bud, RNA in situ); 32 more
- traf6: (Segmentation:20-25 somites, RT-PCR) PMID:15829296; (Larval:Day 6, RT-PCR) PMID:15829296; 42 more
- myo18aa: (Gastrula:Shield, RNA in situ) PMID:25160974; (Cleavage:32-cell, RNA in situ) PMID:25160974; 2 more
- spi1a: (Segmentation:5-9 somites, RT-PCR) PMID:19131555; (Pharyngula:Prim-15, RNA-seq) PMID:32832870; 12 more
- pth1a: (Blastula:512-cell, RT-PCR) PMID:24169558; (Gastrula:75%-epiboly, RT-PCR) PMID:24169558; 36 more
- ccl38.1: (Adult, RT-PCR) PMID:18482437; (Hatching:Pec-fin, RT-PCR) PMID:18482437; 14 more
- mt-ts2: (Pharyngula:Prim-5, expression assay) PMID:29486245
- adgre10: (Gastrula:50%-epiboly, RT-PCR) PMID:25715737; (Larval:Days 14-20, RT-PCR) PMID:25715737; 23 more
- ppp1r14aa: (Blastula:Dome, RT-PCR) PMID:17703193
- zgc:158846: (Juvenile:Days 30-44, RT-PCR) PMID:37239418
- cd82b: (Gastrula:50%-epiboly, RT-PCR) PMID:31362746; (Blastula:Sphere, RNA in situ) PMID:31362746
- garre1: (Cleavage:16-cell, RNA in situ); (Segmentation:14-19 somites, RNA in situ); 36 more
- drd7 (dopamine receptor D7): (Gastrula:50%-epiboly, RT-PCR) PMID:29377542; (Segmentation:20-25 somites, RT-PCR) PMID:29377542; 33 more
- zgc:123105: (Blastula:Sphere, RNA in situ); (Gastrula:50%-epiboly, RNA in situ); 33 more
- neu4: (Larval:Day 5, RT-PCR) PMID:17708749; (Segmentation:20-25 somites, RT-PCR) PMID:17708749; 14 more
- fancb (FA complementation group B): (Larval:Day 5, RT-PCR) PMID:19101574; (Cleavage:16-cell, RNA in situ) PMID:19101574; 44 more
- mrpl24: (Segmentation:1-4 somites, RNA in situ); (Gastrula:Bud, RNA in situ); 70 more
- slc25a19: (Hatching:Long-pec, RNA in situ); (Cleavage:4-cell, RNA in situ); 32 more
- dbnla: (Blastula:256-cell, RNA in situ); (Cleavage:2-cell, RNA in situ); 32 more
- scrt1b: (Pharyngula:High-pec, RT-PCR) PMID:21448584; (Pharyngula:Prim-5, RT-PCR) PMID:21448584; 3 more
- htr3a: (Hatching:Long-pec, RT-PCR) PMID:27146468; (Pharyngula:Prim-5, RT-PCR) PMID:27146468; 2 more
- nol7: (Hatching:Long-pec, RNA in situ); (Pharyngula:Prim-5, RNA in situ); 32 more
- tbc1d17: (Cleavage:16-cell, RNA in situ); (Blastula:Sphere, RNA in situ); 32 more
- asph: (Pharyngula:Prim-5, RT-PCR) PMID:20878432; (Pharyngula:Prim-5, RT-PCR) PMID:23667590
- ackr3a: (Segmentation:20-25 somites, RT-PCR) PMID:31156639; (Segmentation:14-19 somites, RT-PCR) PMID:31156639; 12 more
- e4f1 (E4F transcription factor 1): (Blastula:High, RT-PCR) PMID:21666599; (Blastula:Dome, RNA in situ); 73 more
- noc3l: (Gastrula:Germ-ring, RNA in situ); (Segmentation:1-4 somites, RNA in situ); 8 more
- nop16: (Segmentation:5-9 somites, RNA in situ); (Gastrula:50%-epiboly, RNA in situ); 7 more
- mt-tw: (Pharyngula:Prim-5, expression assay) PMID:29486245; (Adult, northern) PMID:30137487
- lhx5: (Gastrula:Bud, RT-PCR) PMID:16854974; (Hatching:Long-pec, RT-PCR) PMID:39768162
- rps19: (Pharyngula:Prim-25, RT-PCR) PMID:18515656; (Gastrula:90%-epiboly, RT-PCR) PMID:18515656; 31 more
- sb:eu707 (sb:eu707): (Gastrula:Shield, RNA in situ); (Hatching:Long-pec, RNA in situ); 32 more
- rpl5a: (Adult, RT-PCR) PMID:16631158; (Larval:Protruding-mouth, RT-PCR) PMID:16631158
- gsta.2: (Segmentation:5-9 somites, mass spec) PMID:29361160; (Blastula:Sphere, mass spec) PMID:29361160; 24 more
- ctbs: (Blastula:High, RNA in situ); (Blastula:Dome, RNA in situ); 32 more
- polr1a: (Gastrula:Shield, RNA in situ) PMID:25913037; (Cleavage:2-cell, RNA in situ) PMID:25913037; 1 more
- prdm9: (Blastula:Oblong, RNA in situ) PMID:18231586; (Cleavage:16-cell, RNA in situ) PMID:18231586; 11 more
- rad54b: (Segmentation:10-13 somites, RNA in situ); (Gastrula:50%-epiboly, RNA in situ); 36 more
- pdzd11: (Blastula:512-cell, RNA in situ); (Blastula:1k-cell, RNA in situ); 32 more
- sult2st2: (Larval:Days 21-29, RT-PCR) PMID:17045951; (Larval:Day 5, RT-PCR) PMID:17045951; 19 more
- ttpa: (Segmentation:5-9 somites, RNA in situ) PMID:23077608; (Segmentation:5-9 somites, RNA in situ) PMID:32958954; 12 more
- prox2: (Blastula:30%-epiboly, RNA in situ) PMID:19035352; (Gastrula:50%-epiboly, RT-PCR) PMID:19035352; 26 more
- prkar2ab: (Pharyngula:Prim-25, RNA in situ); (Segmentation:14-19 somites, RNA in situ); 32 more
- ppm1g: (Gastrula:Shield, RNA in situ) PMID:23723158
- hnrnpm: (Hatching:Long-pec, RNA in situ); (Cleavage:8-cell, RNA in situ); 32 more
- pomca: (Larval:Day 4, RT-PCR) PMID:22245570; (Larval:Day 4, RT-PCR) PMID:26650568; 30 more
- cryba2b: (Pharyngula:Prim-15, RT-PCR) PMID:32170011; (Larval:Day 5, RT-PCR) PMID:38311285
- ptgs2a: (Larval:Day 4, RT-PCR) PMID:31386694; (Blastula:Dome, RNA in situ) PMID:16391234; 7 more
- tnnc1a: (Cleavage:32-cell, RNA in situ); (Cleavage:64-cell, RNA in situ); 34 more
- zgc:113265: (Hatching:Long-pec, RNA in situ); (Blastula:128-cell, RNA in situ); 32 more
- rbp7a: (Gastrula:Bud, RT-PCR) PMID:26618989; (Gastrula:Germ-ring, RT-PCR) PMID:26618989; 2 more
- washc4: (Hatching:Long-pec, western) PMID:30010465; (Hatching:Long-pec, RT-PCR) PMID:30010465
- ccdc149a: (Larval:Day 5, RNA-seq) PMID:40649845
- npnta: (Larval:Day 5, RT-PCR) PMID:34716242; (Pharyngula:Prim-15, RNA in situ) PMID:39846290
- col6a3: (Pharyngula:Prim-15, RT-PCR) PMID:26362255; (Pharyngula:Prim-25, RT-PCR) PMID:26362255; 16 more
- ppox: (Cleavage:4-cell, RNA in situ) PMID:17364814; (Segmentation:14-19 somites, RT-PCR) PMID:17364814; 29 more
- slc7a5: (Larval:Day 4, RT-PCR) PMID:30448381; (Hatching:Long-pec, RT-PCR) PMID:30448381; 11 more
- dffa: (Zygote:1-cell, RNA in situ); (Gastrula:Shield, RNA in situ); 32 more
- cd99: (Segmentation:26+ somites, RNA in situ); (Blastula:Oblong, RNA in situ); 32 more
- top1a: (Blastula:1k-cell, RNA in situ); (Gastrula:90%-epiboly, RNA in situ); 32 more
- spast: (Segmentation:26+ somites, RNA in situ); (Blastula:256-cell, RNA in situ); 53 more
- rxrba: (Pharyngula:High-pec, RNA in situ); (Cleavage:4-cell, RT-PCR) PMID:17195188; 23 more
- leo1 (LEO1 component of Paf1/RNA polymerase II complex): (Segmentation:26+ somites, RNA in situ); (Gastrula:Bud, RNA in situ); 32 more
- tph1a: (Larval:Day 6, RT-PCR) PMID:39956313; (Larval:Day 6, RT-PCR) PMID:38416162; 6 more
- im:7153475: (Cleavage:32-cell, RNA in situ); (Pharyngula:Prim-25, RNA in situ); 32 more
- ptpn11b: (Larval:Day 5, RT-PCR) PMID:24736444; (Gastrula:Bud, RNA in situ) PMID:24736444; 6 more
- pbx1a: (Pharyngula:High-pec, RT-PCR) PMID:20108353; (Blastula:Oblong, RT-PCR) PMID:20108353; 35 more
- sec22bb: (Larval:Day 5, RT-PCR) PMID:37718532
- barx1: (Segmentation:20-25 somites, RNA in situ); (Blastula:128-cell, RNA in situ); 33 more
- heyl: (Hatching:Long-pec, RT-PCR) PMID:21060795
- nc.rny1: (Pharyngula:Prim-15, RT-PCR) PMID:21791613; (Blastula:High, RT-PCR) PMID:21791613; 2 more
- dio3a: (Zygote:1-cell, RT-PCR) PMID:30930855; (Segmentation:26+ somites, RT-PCR) PMID:24467742; 31 more
- zbbx: (Segmentation:26+ somites, RT-PCR) PMID:25139857
- dlx4b: (Pharyngula:Prim-5, RT-PCR) PMID:16999953
- mespba: (Gastrula:90%-epiboly, RT-PCR) PMID:22562204; (Cleavage:32-cell, RT-PCR) PMID:22562204; 30 more
- mfsd11: (Cleavage:2-cell, RNA in situ); (Blastula:128-cell, RNA in situ); 32 more
- ppargc1a (peroxisome proliferator-activated receptor gamma, coactivator 1 alpha): (Pharyngula:Prim-5, RT-PCR) PMID:27856326; (Pharyngula:Prim-5, RT-PCR) PMID:23516612; 55 more
- cacna1aa: (Gastrula:75%-epiboly, RT-PCR) PMID:19222870; (Larval:Day 5, RT-PCR) PMID:19222870
- pole: (Gastrula:75%-epiboly, RNA in situ); (Gastrula:Germ-ring, RNA in situ); 4 more
- setd7: (Gastrula:50%-epiboly, RNA in situ); (Blastula:Oblong, RNA in situ); 39 more
- fgf6a: (Pharyngula:Prim-5, RNA in situ); (Pharyngula:Prim-5, RNA in situ) PMID:36841347; 9 more
- dachb: (Pharyngula:Prim-15, RT-PCR) PMID:33449448
- cyp19a1a: (Cleavage:8-cell, RT-PCR) PMID:11159846; (Cleavage:8-cell, RT-PCR) PMID:16458310; 69 more
- arhgap36: (Blastula:1k-cell, RNA in situ) PMID:25024229; (Segmentation:5-9 somites, RNA in situ) PMID:25024229; 2 more
- poc1b: (Gastrula:50%-epiboly, RT-PCR) PMID:26188096; (Cleavage:64-cell, RT-PCR) PMID:26188096; 35 more
- foxq2: (Larval:Day 4, RT-PCR) PMID:34613771
- mogs: (Segmentation:1-4 somites, RNA in situ); (Blastula:1k-cell, RNA in situ); 32 more
- ybx1: (Gastrula:Shield, RT-PCR) PMID:30135188; (Cleavage:8-cell, RNA in situ) PMID:30135188; 5 more
- atp5meb: (Larval:Day 5, RT-PCR) PMID:42403019; (Adult, RT-PCR) PMID:15994372
- adgrd2: (Blastula:High, RT-PCR) PMID:25715737; (Gastrula:Bud, RT-PCR) PMID:25715737; 37 more
- hoxd13a: (Larval:Day 4, RT-PCR) PMID:34166750; (Larval:Protruding-mouth, RT-PCR) PMID:34166750; 1 more
- mapk8b: (Pharyngula:Prim-5, RT-PCR) PMID:32421721; (Pharyngula:Prim-5, RT-PCR) PMID:16774848; 91 more
- cep152: (Cleavage:4-cell, RNA in situ) PMID:29708497
- snai1b: (Segmentation:10-13 somites, RT-PCR) PMID:36341978; (Segmentation:10-13 somites, RT-PCR) PMID:16894598; 14 more
- dhx30: (Larval:Day 5, RT-PCR) PMID:34020708
- higd2a: (Blastula:256-cell, RNA in situ); (Cleavage:16-cell, RNA in situ); 32 more
- cryabb (crystallin, alpha B, b): (Blastula:1k-cell, RNA in situ); (Pharyngula:High-pec, RNA in situ); 47 more
- fkrp: (Segmentation:26+ somites, RT-PCR) PMID:18632251; (Segmentation:14-19 somites, RT-PCR) PMID:18632251; 20 more
- lama1: (Hatching:Long-pec, RT-PCR) PMID:16522196; (Pharyngula:Prim-15, RT-PCR) PMID:16522196; 30 more
- mzt2b: (Blastula:Dome, RNA in situ); (Blastula:High, RNA in situ); 32 more
- dram1 (DNA damage regulated autophagy modulator 1): (Hatching:Long-pec, expression assay) PMID:24922577; (Pharyngula:Prim-5, expression assay) PMID:24922577; 6 more
- rnu6-1: (Larval:Day 4, RT-PCR) PMID:35346765
- drll.3: (Blastula:30%-epiboly, RNA in situ) PMID:25051985; (Segmentation:20-25 somites, RT-PCR) PMID:25051985; 7 more
- ugt5a3: (Larval:Day 5, RT-PCR) PMID:24667232; (Larval:Day 6, RT-PCR) PMID:24667232; 5 more
- lnc.lemp: (Gastrula:Shield, RNA in situ) PMID:32393776; (Cleavage:2-cell, RNA in situ) PMID:32393776
- prps1b: (Gastrula:50%-epiboly, RNA in situ); (Gastrula:Germ-ring, RNA in situ); 39 more
- kcnj12b: (Segmentation:5-9 somites, RNA in situ) PMID:34558132
- smyd2a: (Cleavage:64-cell, RT-PCR) PMID:23873367; (Pharyngula:High-pec, RT-PCR) PMID:23873367; 47 more
- pik3cd: (Segmentation:26+ somites, RT-PCR) PMID:16999953
- cyp3c1: (Hatching:Long-pec, RT-PCR) PMID:16414346; (Hatching:Long-pec, RT-PCR) PMID:25073111; 41 more
- zfp36l2: (Hatching:Long-pec, western) PMID:38321215
- scpp9: (Larval:Day 4, RT-PCR) PMID:32117623
- ugt2b5 (UDP glucuronosyltransferase 2 family, polypeptide B5): (Adult, RT-PCR) PMID:24728488
- rbpms2b: (Blastula:Sphere, RNA in situ) PMID:29975683; (Blastula:Sphere, RT-PCR) PMID:29975683; 9 more
- tbx20 (T-box transcription factor 20): (Larval:Protruding-mouth, RT-PCR) PMID:27907103; (Hatching:Long-pec, RT-PCR) PMID:39858599; 1 more
- cdk2: (Pharyngula:Prim-15, RT-PCR) PMID:22776023; (Larval:Day 6, RNA-seq) PMID:39456733; 4 more
- afg3l2: (Adult, western) PMID:30916346
- actb1 (actin, beta 1): (Blastula:Sphere, RT-PCR) PMID:15961062; (Blastula:Sphere, RT-PCR) PMID:17708749; 144 more
- gja8b: (Larval:Day 5, RT-PCR) PMID:27402207
- mir25: (Pharyngula:Prim-5, RT-PCR) PMID:23516276
- cstf1 (cleavage stimulation factor subunit 1): (Pharyngula:Prim-15, RNA in situ); (Segmentation:26+ somites, RNA in situ); 32 more
- ryk: (Segmentation:10-13 somites, expression assay) PMID:23234507; (Cleavage:64-cell, expression assay) PMID:23234507; 40 more
- cishb: (Larval:Day 4, RT-PCR) PMID:24835394; (Larval:Day 6, RT-PCR) PMID:24835394; 8 more
- nucleolin: (Pharyngula:Prim-5, RNA in situ) PMID:24077883; (Pharyngula:Prim-15, RT-PCR) PMID:29225165; 9 more
- sc:d0202: (Cleavage:64-cell, RNA in situ); (Segmentation:20-25 somites, RNA in situ); 32 more
- ptcd2: (Cleavage:32-cell, RNA in situ); (Segmentation:14-19 somites, RNA in situ); 32 more
- mmp2: (Gastrula:Bud, RT-PCR) PMID:18423448; (Segmentation:26+ somites, RT-PCR) PMID:18423448; 35 more
- crabp2a: (Larval:Protruding-mouth, RT-PCR) PMID:22619388; (Pharyngula:Prim-5, RT-PCR) PMID:22619388; 5 more
- slc35b2: (Segmentation:5-9 somites, RNA in situ) PMID:18654627; (Cleavage:16-cell, RNA in situ) PMID:18654627; 2 more
- pkhd1l1.2: (Hatching:Long-pec, RT-PCR) PMID:36960824; (Pharyngula:Prim-5, RT-PCR) PMID:36960824; 1 more
- pes1: (Gastrula:Shield, RNA in situ); (Gastrula:Bud, RNA in situ); 5 more
- mettl3: (Cleavage:64-cell, RNA in situ); (Pharyngula:Prim-25, RNA in situ); 46 more
- eif4bb: (Blastula:Dome, RNA in situ); (Cleavage:4-cell, RNA in situ); 32 more
- ttbk2b: (Gastrula:75%-epiboly, RNA in situ); (Cleavage:16-cell, RNA in situ); 32 more
- nfkb1: (Larval:Days 7-13, RT-PCR) PMID:37183607; (Larval:Days 7-13, RT-PCR) PMID:30718751
- ube3a: (Hatching:Long-pec, RT-PCR) PMID:40930424; (Larval:Days 7-13, RT-PCR) PMID:40930424
- ascl1b: (Segmentation:5-9 somites, northern) PMID:7813774; (Segmentation:5-9 somites, RT-PCR) PMID:27114183; 19 more
- pnhd (pinhead): (Blastula:Sphere, RT-PCR) PMID:32064309; (Gastrula:Germ-ring, RT-PCR) PMID:32064309; 4 more
- negr1 (neuronal growth regulator 1): (Cleavage:16-cell, RT-PCR) PMID:38540422; (Cleavage:16-cell, RNA in situ) PMID:38540422
- cfap74: (Segmentation:5-9 somites, RNA in situ) PMID:36459505
- eef1g: (Gastrula:Germ-ring, RNA in situ); (Blastula:128-cell, RNA in situ); 32 more
- tmed7: (Cleavage:32-cell, RNA in situ); (Blastula:Sphere, RNA in situ); 32 more
- xrcc1: (Cleavage:2-cell, RNA in situ); (Blastula:1k-cell, RNA in situ); 32 more
- atoh8: (Cleavage:4-cell, RT-PCR) PMID:20532172; (Cleavage:64-cell, RT-PCR) PMID:20532172; 23 more
- ccm2l: (Blastula:1k-cell, RT-PCR) PMID:23328253; (Segmentation:20-25 somites, RT-PCR) PMID:23328253; 31 more
- etsrp: (Segmentation:10-13 somites, RT-PCR) PMID:29162723; (Larval:Protruding-mouth, RT-PCR) PMID:40915331; 2 more
- keap1a: (Hatching:Long-pec, RT-PCR) PMID:18057000; (Gastrula:75%-epiboly, RT-PCR) PMID:18057000; 6 more
- per2: (Gastrula:75%-epiboly, nuclease protection assay) PMID:12799078; (Larval:Protruding-mouth, RT-PCR) PMID:20571107; 20 more
- asah1a: (Larval:Days 7-13, RT-PCR) PMID:30718751
- slc6a9: (Pharyngula:Prim-15, RT-PCR) PMID:18715895; (Hatching:Pec-fin, RT-PCR) PMID:18715895; 7 more
- kiss2: (Larval:Days 7-13, RNA-seq) PMID:31792362
- igf2r: (Larval:Day 6, RT-PCR) PMID:28725727; (Adult, RT-PCR) PMID:35372349; 3 more
- cyp19a1b: (Cleavage:2-cell, RT-PCR) PMID:18041942; (Cleavage:2-cell, RT-PCR) PMID:16458310; 118 more
- gnao1a: (Larval:Protruding-mouth, RT-PCR) PMID:34083748; (Larval:Day 5, RT-PCR) PMID:34083748; 7 more
- szrd1: (Blastula:Dome, RNA in situ); (Hatching:Pec-fin, RNA in situ); 32 more
- mir196c: (Pharyngula:Prim-5, RT-PCR) PMID:21787766; (Gastrula:Bud, RT-PCR) PMID:21787766
- mir202: (Blastula:Oblong, RT-PCR) PMID:28765643; (Gastrula:75%-epiboly, RT-PCR) PMID:28765643; 39 more
- srp14: (Blastula:30%-epiboly, RNA in situ); (Segmentation:20-25 somites, RNA in situ); 32 more
- lamb2: (Larval:Day 6, RT-PCR) PMID:40784650
- dtnbb: (Pharyngula:Prim-5, RT-PCR) PMID:18042440; (Pharyngula:High-pec, RT-PCR) PMID:18042440; 10 more
- rad54l2 (RAD54 like 2): (Pharyngula:Prim-25, RNA in situ); (Cleavage:8-cell, RNA in situ); 32 more
